rno-miR-300-5p
Rattus norvegicus, miRDB v6.0

Method: targets predicted by MirTarget, scored from 50 to 100; a score above 80 is most likely real

Predicted targets, score 80 to 90 (51):
- Fech (ferrochelatase)
- Rab10 (RAB10, member RAS oncogene family)
- Ccdc90b (coiled-coil domain containing 90B)
- Uqcrb (ubiquinol-cytochrome c reductase binding protein)
- Ankrd12 (ankyrin repeat domain 12)
- Daw1 (dynein assembly factor with WD repeats 1)
- Cdkn2aip (CDKN2A interacting protein)
- Itga8 (integrin subunit alpha 8)
- Cyp46a1 (cytochrome P450, family 46, subfamily a, polypeptide 1)
- Mycn (MYCN proto-oncogene, bHLH transcription factor)
- Rbm18 (RNA binding motif protein 18)
- Tbxt (T-box transcription factor T)
- Phex (phosphate regulating endopeptidase X-linked)
- Enc1 (ectodermal-neural cortex 1)
- Pou6f2 (POU class 6 homeobox 2)
- Rab11fip1 (RAB11 family interacting protein 1)
- Ppp1r3d (protein phosphatase 1, regulatory subunit 3D)
- Nf1 (neurofibromin 1)
- Myf5 (myogenic factor 5)
- Emc3 (ER membrane protein complex subunit 3)
- Tmem106b (transmembrane protein 106B)
- Cd47 (Cd47 molecule)
- Nfyb (nuclear transcription factor Y subunit beta)
- Gatad2a (GATA zinc finger domain containing 2A)
- Piwil2 (piwi-like RNA-mediated gene silencing 2)
- Znrf2 (zinc and ring finger 2)
- Ikzf5 (IKAROS family zinc finger 5)
- Tslig2 (tRNA splicing ligase complex subunit 2)
- Fbxo11 (F-box protein 11)
- Il13ra2 (interleukin 13 receptor subunit alpha 2)
- Ccnt2 (cyclin T2)
- Plcb1 (phospholipase C beta 1)
- Sdhd (succinate dehydrogenase complex subunit D)
- Prkg2 (protein kinase cGMP-dependent 2)
- Elavl1 (ELAV like RNA binding protein 1)
- Folr2 (folate receptor beta)
- Nup54 (nucleoporin 54)
- Adgrb1 (adhesion G protein-coupled receptor B1)
- Ca1 (carbonic anhydrase 1)
- Lipa (lipase A, lysosomal acid type)
- Pde2a (phosphodiesterase 2A)
- Sfxn1 (sideroflexin 1)
- Gtf3c5 (general transcription factor IIIC subunit 5)
- Tm6sf1 (transmembrane 6 superfamily member 1)
- Svs3b (seminal vesicle secretory protein 3B)
- Siglec1 (sialic acid binding Ig like lectin 1)
- Epcip (exosomal polycystin 1 interacting protein)
- Ube2d3 (ubiquitin-conjugating enzyme E2D 3)
- Ythdc1 (YTH N6-methyladenosine RNA binding protein C1)
- Trappc3 (trafficking protein particle complex subunit 3)
- Tmprss13 (transmembrane serine protease 13)

Predicted targets, score 90 to 100 (21):
- Akr1c12l1 (aldo-keto reductase family 1, member C12-like 1)
- Akr1c13 (aldo-keto reductase family 1, member C13)
- Best3 (bestrophin 3)
- C1qb (complement C1q B chain)
- Ccdc28b (coiled coil domain containing 28B)
- Ccdc68 (coiled-coil domain containing 68)
- Fndc3c1 (fibronectin type III domain containing 3C1)
- Ina (internexin neuronal intermediate filament protein, alpha)
- Nars2 (asparaginyl-tRNA synthetase 2, mitochondrial)
- Nr3c1 (nuclear receptor subfamily 3, group C, member 1)
- Pdha1 (pyruvate dehydrogenase E1 subunit alpha 1)
- Ppm1l (protein phosphatase, Mg2+/Mn2+ dependent, 1L)
- Ptafr (platelet-activating factor receptor)
- Rlig1 (RNA 5'-phosphate and 3'-OH ligase 1)
- Sh3bp5 (SH3-domain binding protein 5)
- Slc35f5 (solute carrier family 35, member F5)
- Snapc5 (small nuclear RNA activating complex, polypeptide 5)
- Stox2 (storkhead box 2)
- Trib2 (tribbles pseudokinase 2)
- Wee1 (WEE1 G2 checkpoint kinase)
- Zfp36l1 (zinc finger protein 36, C3H type-like 1)
